Organism: Danio rerio
Source: FishEnrichr library GO Biological Process 2018
Set type: genes annotated to a Gene Ontology biological process

Genes (17):
pstpip1b, msrb2, fmnl3, msrb1a, pstpip1a, tppp2, gas7a, pstpip2, ckap5, ttc17, diaph2, catip, cobll1b, cobl, cobll1a, tppp3, ube2s

Set: protein polymerization (GO:0051258)
